GO term: regulation of translation at postsynapse
Species: Canis lupus familiaris
Database: Gene Ontology annotations
Description: Any process that regulates translation occurring at the postsynapse.
Identifier: GO:0140245
Parent terms: is a regulation of translation at synapse
Aspect: biological process
Evidence codes: IBA biological aspect of ancestor

Genes annotated directly (1):
- EEF2K (eukaryotic elongation factor 2 kinase): involved in, IBA
